Set: mismatch repair (GO:0006298)
Species: Caenorhabditis elegans
Database: WormEnrichr library GO Biological Process AutoRIF Predicted zscore
Set type: genes predicted for the term from their co-expression with genes already linked to it

Genes (200):
abi-1, aptf-3, ari-1.4, asfl-1, asps-1, atx-3, B0261.7, bath-15, bath-19, bath-2, bath-30, C06A5.8, C08F8.3, C08H9.16, C13G5.2, C16C10.1, C16C8.12, C16C8.16, C17G10.1, C27D9.1, C50B6.3, C50E3.5, C50F2.2, cas-2, cbd-1,
cdc-25.1, cdc-7, cec-10, ced-2, cep-1, cey-2, cey-3, chin-1, chk-1, chl-1, chs-1, coh-3, cpb-3, ctnb-1, cyb-2.1, cyb-2.2, cye-1, daf-18, deps-1, dgtr-1, dna-2, dnj-26, dsb-2, dscc-1, duo-1,
duo-3, egc-2, egg-2, egg-3, exo-3, F07H5.10, F26A1.1, F35G12.5, F48A11.4, F52B5.2, F52C6.2, F52C6.3, F54E12.2, F55A11.4, F55A11.8, F55H2.7, F56C9.6, F57C9.4, fbxa-206, fem-3, fsn-1, gla-3, gld-3, gldi-5, glh-3,
gln-5, gln-6, glp-1, gras-1, gyg-2, H04D03.2, H31G24.3, haps-1, har-2, herd-1, heri-1, him-3, hop-1, hpo-40, hrde-1, hrpk-2, htp-3, ima-1, ima-2, inx-22, K05C4.4, K09E3.7, K11H3.4, K11H3.8, K12D12.5,
kca-1, klc-1, klp-19, lin-54, lotr-1, mbtr-1, memi-1, memi-2, memi-3, mex-5, mina-1, mip-1, mip-2, mre-11, mut-7, nefr-1, nemp-1, nos-1, nse-4, oops-1, orc-1, orc-4, pgap-1, pgl-2, pid-3,
plk-1, plk-2, pold-1, polq-1, pph-4.2, psf-3, puf-11, puf-3, puf-5, puf-6, puf-8, R02F2.4, R04D3.3, R07B7.2, R119.1, rad-51, rad-54.L, rcor-1, rga-3, rme-2, rmh-1, rnp-8, rpap-2, rtel-1, scc-1,
sep-1, set-14, set-24, skr-17, smc-5, smc-6, snpc-1.2, snpc-4, spn-4, sqv-5, such-1, suds-3, sun-1, swah-1, syp-5, T01C3.3, T07C4.3, T21B10.3, T22D1.5, T24C4.5, T24D1.2, T24D1.3, tbc-2, tdc-1, tdpt-1,
uri-1, usip-1, W02D9.4, W03C9.2, W05F2.6, W06B4.1, wago-1, wdr-5.3, wee-1.3, xnd-1, xpf-1, Y119C1A.1, Y37H2A.12, Y43E12A.3, Y52E8A.2, Y53C12A.11, Y54G2A.12, zim-3, zipt-7.1, ZK809.5, ZK973.1, ztf-1, ztf-8, zwl-1, zyg-11
